positive regulation of intraciliary retrograde transport
Mus musculus, Gene Ontology annotations

Any process that activates or increases the frequency, rate or extent of intraciliary retrograde transport.

Identifier: GO:1905801
Synonyms: positive regulation of intraflagellar retrograde transport; up regulation of intraciliary retrograde transport; up regulation of intraflagellar retrograde transport; up-regulation of intraciliary retrograde transport; up-regulation of intraflagellar retrograde transport; upregulation of intraciliary retrograde transport
Parent terms: is a positive regulation of intracellular transport; is a regulation of intraciliary retrograde transport
Regulates: positively regulates intraciliary retrograde transport
Aspect: biological process
Evidence codes: IEA electronic annotation; ISO sequence orthology; ISS sequence or structural similarity

Genes annotated directly (1):
- Grk2 (G protein-coupled receptor kinase 2): involved in, ISS; IEA; ISO
